# Dom34-Hbs1 complex

Organism: Homo sapiens
Source: Gene Ontology annotations
Aspect: cellular component
Evidence codes: IBA biological aspect of ancestor; IDA direct assay

A protein complex consisting of one subunit known as Dom34 or Pelota that has similarity to translation termination factor eRF1, and another subunit, Hbs1, that is a GTPase with similarity to translation termination factor eRF3. The Dom34-Hbs1 complex has a role in cotranslational mRNA quality control by promoting ribosomal subunit dissociation and peptidyl-tRNA release when translation is stalled, facilitating no-go decay and nonstop decay.

Genes annotated directly (2):
- HBS1L (HBS1 like translational GTPase): part of, IDA PMID:27863242
- PELO (pelota mRNA surveillance and ribosome rescue factor): part of, IDA PMID:27863242; IBA

Identifier: GO:1990533
Synonyms: Dom34:Hbs1 complex
Parent terms: is a protein-containing complex
